Gene set: PMC7823074-ciaa751 Suppl Supplementary Table 3.xlsx-Down-reg In DM-only-Ensembl ID DMPK
Species: Homo sapiens
Database: Enrichr library Rummagene kinases
Study: PMC7823074
Set type: gene sets mined from supplementary tables of open-access papers
Resource: https://rummagene.com/

Genes (387):
ABCA1, ABCG1, ABHD2, ABHD5, ABR, ACTN1, ADAM10, ADGRE2, ADGRE5, AGO1, AGO4, AGTPBP1, AHCTF1, AKNA, AMPD2, ANKRD11, ANKS1A, ANTXR2, APAF1, APC, AQP9, ARAP1, ARAP3, AREL1, ARHGAP25,
ARHGAP26, ARID1A, ARRDC3, ARSG, ASAP1, ATP2B4, ATP6V1A, B4GALT5, BCAT1, BCL2L11, BICD2, BICRAL, BOD1L1, BRWD3, BTN2A1, BTN2A2, BTN2A3P, C5AR1, CACUL1, CAMK2G, CASS4, CBL, CCDC125, CCDC47, CCNG2,
CCNJL, CD93, CDC42SE1, CDK19, CELF2, CEMIP2, CERT1, CFAP92, CHD2, CHD7, CHST11, CHST15, CLTC, CNNM3, CNNM4, CPD, CPEB2, CPPED1, CPSF7, CR1, CR1L, CREBBP, CRKL, CSNK1D, CTBS,
CTDSP2, CUL3, CUL4B, CXCR1, CXCR2, CYRIA, DAAM2, DAPK1, DENND5A, DHTKD1, DIP2B, DNAAF11, DNAJC3, DNMBP, DOCK5, DOCK8, DSC2, DUSP1, E2F3, ELF2, ELOVL5, EPHB4, ERN1, ETS2, EXTL3,
FAM120B, FAM53C, FBXL18, FBXO33, FNDC3B, FNIP1, FOS, FOSL2, FOXN3, FOXO3, FRY, GAB1, GAB2, GAB4, GABARAPL1, GABARAPL3, GAPVD1, GLUL, GNAI3, GNL3L, GOLGA2, GOLGB1, GPAT3, GPCPD1, GRB2,
H3-3A, H3-5, HERC1, HIPK2, HK2, HMGCR, IGF1R, IGF2R, IKZF1, IL13RA1, IL1RAP, IL6R, IQCE, IQGAP1, IQSEC1, IRAG2, IRF2BPL, IRS2, ITGA5, ITGAX, ITPRIP, JAK1, JARID2, JMJD1C, KAT6A,
KDM2A, KDM3A, KDM3B, KDM4B, KDM5A, KDM6B, KIAA0232, KIAA0319, KIDINS220, KIF13A, KLF13, KLF3, KLF6, KLHL21, KLHL5, KMT5B, KRAS, LAMP2, LBR, LIPN, LMTK1, LONRF1, LRRFIP1, LYN, MAK,
MAML1, MAN1A1, MAP2K4, MAP3K2, MAP3K3, MAP3K5, MAPK1, MAST3, MAU2, MBP, MCL1, MDM2, MED13L, MEF2D, MGAM, MIDN, MPPE1, MSL1, MSL2, MTMR10, MTMR3, MXD1, MYH9, MYLIP, MYO9B,
NBR1, NCBP3, NCOA1, NCOA2, NDRG1, NEDD9, NEK6, NHSL2, NIBAN1, NIN, NIPBL, NOTCH1, NOTCH2, NPEPPS, NPL, NR3C1, NRBF2, NSD1, NUAK2, NUMB, NUP153, NUP50, NUP98, OSBPL2, OXSR1,
PACSIN2, PAK2, PARP4, PDZD8, PELI1, PELI2, PHF2, PHF20, PICALM, PIK3CD, PIK3R5, PJA2, PLCG2, PLEKHG3, PLXDC2, PLXNA2, PLXNC1, PNRC1, PPM1D, PPP3CA, PPP4R1, PPTC7, PREX1, PRKAR1A, PRKDC,
PTBP3, PTEN, PTP4A3, PTPRC, PTPRJ, QKI, RAB11FIP1, RAB11FIP4, RABGAP1, RAD21, RAF1, RAP1GAP2, RAPGEF1, RAPGEF2, RASSF2, RC3H1, RCOR1, RELL1, REPS2, RESF1, RFX2, RHOB, RIPOR2, RIT1, RMND5A,
RNF145, RPRD1B, RTF1, RYBP, SCLT1, SDC2, SDCBP, SEC14L1, SEL1L, SEMA4D, SERINC3, SETD1B, SETD2, SETX, SKAP2, SKI, SLA, SLC11A1, SLC12A6, SLC15A4, SLC23A2, SLC2A14, SLC2A3, SLC36A1, SLC45A4,
SLC6A6, SLC8A1, SLC9D1, SMARCA2, SMARCC1, SMCHD1, SNRK, SNX18, SORL1, SPAG9, SPEN, SPTY2D1, SRPK2, SSH1, SSH2, ST8SIA4, STK10, STK4, STRN, STXBP5, SVIL, TACC1, TAOK3, TECPR2, TET3,
THBD, THEMIS2, THRAP3, TLE3, TLE4, TLR4, TLR6, TMCC1, TMCC3, TMEM154, TMEM43, TMX4, TNFRSF10A, TNFRSF10B, TNFRSF10C, TNFRSF10D, TNRC18, TP53INP2, TPR, TRAF6, TRERF1, TSC22D3, TUT7, TXNRD1, UBASH3B,
UBE4B, UBN1, UBR2, UPF1, USP22, USP32, USP4, USP6, USP9X, UVSSA, VPS4B, VPS8, WDFY4, WDR47, WDR82, WDR91, WIPF1, XPC, XPO6, XYLT1, YTHDC1, ZBTB34, ZMIZ1, ZNF217, ZNF274,
ZNF426, ZNF486, ZNF506, ZNF516, ZNF592, ZNF646, ZNF652, ZNF679, ZNF722, ZNF735, ZNF746, ZZEF1
